Gene set: positive regulation of mitotic cell cycle, embryonic (GO:0045977)
Species: Caenorhabditis elegans
Database: WormEnrichr library GO Biological Process AutoRIF Predicted zscore
Set type: genes predicted for the term from their co-expression with genes already linked to it

Genes (200):
saeg-1, idhg-2, gst-36, bcat-1, tpi-1, F09B12.3, ifd-1, kvs-5, Y43F8B.1, smp-2, snf-3, mct-3, tmem-24, anmt-3, sdha-1, C23H3.2, H43E16.1, mct-4, atn-1, idhb-1, tdo-2, F22E12.1, ceh-18, dhcr-24, ucr-2.1,
test-1, immt-1, adt-2, C46G7.2, T21B6.3, nkb-3, nep-2, pcp-1, T10H10.2, ZC434.9, dur-1, pxl-1, skpo-3, act-1, egl-13, dsc-4, gyg-1, sir-2.2, pat-12, ptr-11, apy-1, F35A5.1, hpd-1, xdh-1, famk-1,
Y45F10B.13, unc-54, F35H10.10, nep-22, asb-2, W05F2.4, F38B2.4, acox-1.4, cor-1, nep-17, tnt-2, gsnl-1, unc-27, vha-20, pcca-1, mup-2, ketn-1, mrp-1, gpd-2, C05D12.3, nra-4, aqp-7, ntfc-1, F49E2.2, unc-96,
AC3.5, R09H10.5, lec-1, gas-1, scav-1, zig-12, ucr-2.2, ptr-24, exc-15, col-94, Y7A5A.1, vha-16, F53B3.6, myo-3, itx-1, mlc-1, C18B2.3, mca-2, F40A3.6, pfk-1.1, gta-1, maph-1.1, R07E3.1, lec-3, mxl-3,
pat-2, eps-8, pho-1, ZK1058.9, aldo-1, mdh-1, got-1.2, tax-6, mlc-2, kcc-1, hsp-25, haf-9, act-5, pcp-3, rskn-2, asg-2, cts-1, zipt-13, K03B8.6, F44B9.2, ttr-18, lbp-6, vha-5, ZK1321.4, adk-1,
F07A11.4, alp-1, pqn-35, unc-15, prdh-1, cah-4, nhl-1, cah-3, msi-1, ifa-1, ctsa-2, dpyd-1, C18B2.5, W06A7.2, vha-15, Y16B4A.2, vha-6, tric-1B.1, mua-6, haf-4, K11D9.3, ifb-2, ctsa-3.1, pat-4, pqn-22,
K09A9.6, slc-25A18.1, gcst-1, ZK809.8, sorb-1, T19D12.1, mbl-1, cpna-1, cah-5, acs-5, hpo-34, anmt-2, vha-11, csq-1, gcp-2.1, ifb-1, kin-2, deb-1, lim-9, mop-25.1, clp-1, ptr-14, ifc-2, act-3, glt-1,
F56F10.1, F46H5.3, H18N23.2, Y69A2AR.18, C51E3.9, T23E7.2, K09E2.3, zyx-1, bas-1, cysl-1, trak-1, sfxn-5, ncx-1, unc-52, ipgm-1, ampd-1, vha-12, B0303.11, pept-1, C14H10.3, fbxl-4, ifp-1, Y54F10AM.8, ncx-2, col-166
